# Carcinoma, Bronchogenic

Organism: Homo sapiens
Source: Harmonizome dataset CTD Gene-Disease Associations
Set type: disease
Association: gene-disease associations by manual literature curation
Measurement: association by literature curation

Genes (51):
CDKN1A, MGMT, BCL2, CASP3, TNF, TP53, BAX, CASP8, VCAM1, TNFSF9, PARP1, CASP9, ABCG2, MYC, BCL2L1, GSTP1, NR1I2, CAT, ABCB1, ABCC1, NQO1, EPO, THBS1, CDKN1B, CYP3A5,
TFAP2A, VEGFA, GPX3, EDNRB, IL1B, SOD2, ERBB2, GCLC, FAS, IL6, TNFRSF10B, CYP3A4, AXL, RELA, H2AX, TOP2A, TAP1, PRC1, FASLG, MDM2, ZBTB24, NFKBIA, RBM17, GPX1, UBE2C,
PTGS2

Link: http://ctdbase.org/detail.go?type=disease&acc=MESH:D002283
